# GO0001736 establishment of planar polarity

Organism: Homo sapiens
Source: miEAA, miRWalk GO mature

microRNAs (21):
hsa-miR-155-5p, hsa-miR-30a-5p, hsa-miR-21-5p, hsa-miR-197-3p, hsa-miR-92a-3p, hsa-miR-99b-3p, hsa-miR-31-5p, hsa-miR-203a-3p, hsa-miR-615-3p, hsa-miR-22-3p, hsa-miR-302b-3p, hsa-miR-186-5p, hsa-mir-31, hsa-miR-375-3p, hsa-miR-98-5p, hsa-miR-16-5p, hsa-miR-101-3p, hsa-miR-484, hsa-miR-335-5p, hsa-miR-124-3p, hsa-miR-26b-5p
